Disease: MAST syndrome
Species: Rattus norvegicus
Database: Rat Genome Database disease ontology annotations
Description: A hereditary spastic paraplegia associated with dementia.
Identifier: DOID:0060245
Synonyms: autosomal recessive spastic paraplegia 21; autosomal recessive spastic paraplegia type 21; hereditary spastic paraplegia 21; SPG21
Parent terms: is a dementia; is a syndrome; is a hereditary spastic paraplegia
Evidence codes: ISO sequence orthology; ISS sequence or structural similarity

Genes annotated directly (1):
- Spg21 (SPG21 abhydrolase domain containing, maspardin): ISO from CTD; ISO from OMIM; ISO from ClinVar PMID:14564668; 1 more
